DPCD (Homo sapiens): relations recorded in MSigDB transcription factor motif sets

DPCD has its expression controlled by ELK1; ETS1; ETV7; GABPA; GABPB2; IRF7; MYOD1; REPIN1; TCF12; UBP1.